MLLT4
Homo sapiens, Harmonizome dataset Pathway Commons Protein-Protein Interactions

myeloid/lymphoid or mixed-lineage leukemia (trithorax homolog, Drosophila); translocated to, 4. This gene encodes a multi-domain protein involved in signaling and organization of cell junctions during embryogenesis. It has also been identified as the fusion partner of acute lymphoblastic leukemia (ALL-1) gene, involved in acute myeloid leukemias with t(6;11)(q27;q23) translocation. Alternatively spliced transcript variants encoding different isoforms have been described for this gene, however, not all have been fully characterized.[provided by RefSeq, May 2011] (NCBI Entrez Gene Database, 4301)

Link: http://www.ncbi.nlm.nih.gov/gene/4301
Set type: interacting protein
Association: protein-protein associations from low-throughput or high-throughput protein-protein interaction data
Measurement: association by data aggregation

Genes (981):
PRDX2, HNRNPR, RPL6, RPS13, KIF1B, NUDT21, SMCHD1, LARP1, ILF3, PSMA3, RIN1, ALDH1B1, MBNL1, IGHG1, STK38, ACTC1, COPA, REEP1, MEN1, IGF2BP3, LCP1, FLOT1, FERMT3, SHROOM2, KHSRP,
NECTIN4, ATXN2L, PDAP1, EXOC3, SLIRP, RPL35A, SNX3, NECAP2, SAR1B, RAB7A, KIF23, RPL7, GART, TFAM, PABPC4, RPL11, VDAC2, HNRNPM, CDH1, RPS2, MACROH2A1, CDK4, PSMD2, TAB1, PNMA2,
DDX39B, PDCD5, BOLA2, RPS26, APOBEC3C, RNH1, TTLL12, PRPF19, GAR1, PTPN13, ACTN4, BAIAP2, NUP205, HIP1R, PSMD11, MYH9, TJP1, TCOF1, RPL31, UCK2, MDN1, SEPTIN9, JUP, ETF1, YES1,
ALDH18A1, MCM4, PRMT5, EIF6, TRIP11, NADK, PSMG1, DBN1, TSC1, CD2AP, GDI2, SNRPD1, LMNA, UBE2NL, PDE4D, AGFG1, ABCF1, CLTA, ACO2, SND1, EMD, RAP1B, RPS4X, VIM, NUCLEOLIN,
SIPA1, FLNB, CAMK2D, SCYL2, PPP2R1A, MYL6, LYN, ST13, FASN, ACTBL2, HSPD1, TGM2, CSNK1A1L, HBA2, HSPG2, RPL35, MTHFD1, YWHAQ, RPL5, VCP, PHF5A, TIAL1, PDLIM5, RPS7, UBE2M,
RAC2, PHB1, SMAD2, NOP10, RACK1, MYO18A, HTATSF1, STX4, KRT8, G6PD, PDGFRB, DARS1, SLC25A1, RPL12, PPIA, FGR, SART3, TOMM34, PPIL1, RUVBL2, XPO5, MCM2, AP2A2, POLR1C, CTNNA1,
EIF4G2, EIF4A3, CRTC1, HDAC2, PSME3, ITGA5, EFTUD2, PLOD1, PSMB2, CAPZA1, CSNK1A1, RPS21, RPL23, CSNK2B, LRPPRC, DDX17, ATP5F1A, ARPC3, NUP93, MAP3K14, YTHDF2, SLC25A5, LSR, TUBB2A, ARHGEF6,
ANKRD17, NQO1, ABCE1, BLVRB, PICALM, PHKA2, H2AC1, DLD, THOC2, VASP, PTGES3, ANP32B, RPS9, GTPBP4, UBL5, ILK, CKAP5, TUBB3, PSMG2, PDGFB, LIMA1, HSPA8, RAP2A, VPS28, SLC3A2,
BUB3, SEC24C, SKP2, CDK18, SKP1, SNAP29, PSMD3, AP2B1, RALY, PFN1, LMO2, NAT10, EIF2S1, KRT10, RPL19, MACF1, MSI2, SEC22B, ARHGAP17, ARCN1, ACTR3, CUL7, TNPO1, CPSF7, CAPRIN1,
SSX2IP, CHUK, RIT2, SEC31A, THRAP3, GNAI3, RBBP4, UBC, PFKFB2, PHGDH, PRMT1, CPVL, TSC2, HNRNPH2, DECR1, LEO1, STMN1, FLOT2, GOLGA7, H1-4, CCT2, HBG2, ATP5ME, BCAR1, TCERG1,
EPRS1, YARS1, RPL27A, AKT1S1, RAE1, PRKCI, MAST2, GANAB, ZW10, STK4, RAB11FIP5, IDI1, RPS8, PRPF4, RAC1, PCBP1, NAPA, MCM3, GCN1, GRB2, SSBP1, PTPRM, ABLIM1, GTF2B, DCAF7,
PGK1, MEMO1, EIF3E, CGN, DDX1, ARHGAP21, NDUFS3, WDR36, CCAR1, ELAVL1, PSMA2, HNRNPL, ANXA1, SPIN3, UPF1, SPTAN1, ZFP36L2, EPB41, ATAD3A, RPS10, CPSF6, LRP11, NOLC1, S100A9, PATJ,
HSPA6, YWHAB, FUBP1, NDUFA5, PKP2, SET, RCC1, AKR7A2, U2AF2, SDHB, UBE2L3, EIF4E2, RPL32, RAB10, YWHAE, ARHGEF12, HADHA, SLC2A1, TALDO1, CCT3, ATP5F1B, CSE1L, EXOC4, YWHAH, CNBP,
ZRANB2, KANK2, PFKP, EPHB2, PPM1B, CENPF, PIK3C2A, TUBA1C, SRSF1, IQGAP1, PARP1, ERLIN2, EIF3B, PRPF8, PDIA6, DAZAP1, CFL1, HDAC1, AMOT, RAP1GAP, NSUN2, RPS5, EPS15, CRKL, RANGAP1,
PTPN23, FAM53C, MOB1A, INPPL1, TAGLN2, ACTR2, RPS16, SORBS2, CCT8, TIA1, TBC1D1, AP2S1, NHP2, CLIC5, HDAC7, PDCD6IP, FLNA, HNRNPD, MAP3K2, FUS, FDFT1, HNRNPA2B1, SRSF9, RAVER1, HP1BP3,
CEP250, H2BC12L, PCMT1, RPS27, RPL17, TUFM, NUP214, RAB11B, USP39, CLIC2, PLEC, FKBP4, RPLP2, NOP56, JAG1, SEPTIN11, NTPCR, F11R, RRAS, VTA1, MRPS6, BLK, CCT7, CAPN1, PYCR2,
BYSL, ITGA4, IPO5, ARL2, DNAJB1, PAK5, UBAP2L, SCAP, CDK1, GSTP1, ACP1, PCNA, SNRNP200, SNU13, VCAM1, RPL3, DNMT1, SF3B2, COMT, UBB, SNRPD2, DDX21, AP2M1, DGKZ, TCP1,
EEF1A2, ANXA2, SIRT7, PSMB5, LGR4, SAG, RCC2, RBM12, FOXO3, DHX30, SNRPD3, CLASP2, ARHGEF11, IARS1, SDHA, PGAM5, H1-10, MAPK1, RPS15, RPL18, BAD, NECTIN1, AMOTL1, RPS18, PIN1,
HMGA1, STXBP4, EBNA1BP2, SRSF6, RBM10, SEC23B, NRXN2, RPL10, PSMD9, KPNA2, DDX42, LIMD1, TTC9C, STAT5B, SUPT5H, AARS1, ITGB1, EIF3I, SNRPA, VARS1, MTREX, KRT16, NCBP1, ATP6V1B2, MRPS28,
PRKDC, PKM, RPL13, TK1, FEN1, PPP2R2A, ASNS, TUBA3C, TYMS, EIF4E, MRAS, ATP5PO, PDZD11, KRT5, ITSN2, CNOT1, HNRNPAB, H2AC21, RPL21, VPS26A, HNRNPU, SRSF3, PRDX1, MYOCD, EIF5,
ILF2, SEPTIN7, CDK13, SRI, LRBA, HSPA1L, SYNCRIP, RPS24, POLR2C, NARS1, MAPRE1, PTK2, LARS1, IGF2BP1, CCT5, PHB2, NDUFA2, CAP1, SSRP1, XRCC6, RBM4, GMPS, RPSA, BZW2, TARS1,
RARS1, AP2A1, TARDBP, MAP3K1, FLNC, PSMB3, PRPS2, HSPA9, TBC1D15, U2AF1, H1-2, RPL15, HNRNPA3, MRPL43, SRRM2, TMOD3, LASP1, C1QBP, SRC, CLTC, ATP5F1C, LRRC59, RPS3, TPR, RAB5C,
CAD, NUDC, ACTB, GLRX3, LDHB, STK3, POLR1A, GAPDH, PPIH, LMNB1, G3BP1, RPL24, PSMD12, SEPTIN2, RAP1A, RTRAF, SCRIB, ERLIN1, SDCBP, RPA1, RCN2, CAPNS1, HNRNPH3, UBR4, MDH2,
MARK2, PARD3, WDR77, RPS17, CDK2, MCM7, USP9X, RAF1, CHCHD3, MPDZ, PFKL, H1-5, PIK3R2, LCK, NPM1, STRAP, MAP4, VDAC1, CTNNB1, XRCC5, PAK4, ALYREF, BROX, TOP1, PICK1,
GLUD1, SMAP2, QARS, MYO1C, NDUFA9, SYK, RAN, HRAS, KMT2A, PELP1, STOM, SNAP23, ANAPC5, POLR2E, HSP90AB1, CAPZB, VAPA, RPL4, H2AZ2, DNM2, GSTK1, VAMP8, PPP1CA, PSMC6, RPL29,
PNP, RPL18A, MARS1, DENND4A, PSMB6, STON2, HSP90AA1, DYNC1H1, HNRNPH1, MRPL13, NONO, TMPO, ARAP1, TRIM28, ITGAV, DNAJC7, PRKCB, USP8, CSN2, RPL7A, RPL10A, RIT1, PUM1, MPP1, RSL1D1,
TRAPPC3, YWHAZ, CHMP4B, SNRPF, KRT6A, PPA1, CCT6A, UTP18, OLA1, ACAT1, MARK3, BCLAF1, HBG1, IGF2BP2, EIF5B, TKT, IST1, IRS2, RRAS2, SF3B1, IMPDH2, CLASP1, CLIC1, EPS15L1, RAB35,
KIF1C, IMMT, BCR, HNRNPK, RPL30, RBM3, TUBA4A, EEF2, BSN, STAT1, GSTO1, ARRB1, KLC2, EIF3F, TRAP1, BAG6, RSU1, CNN2, PIK3R1, NRAS, SORBS1, PPP2CA, NRXN3, DDX6, CELF2,
NACA, FAU, PSMA1, MCM5, EIF3L, ACACA, PSMA6, SRP14, NRXN1, EMG1, IGF2R, RPS6, RPS11, RPL28, NDUFV2, EIF3K, HNRNPDL, NAPG, EIF4G1, BRAF, MYL4, FN1, EEF1D, EPHB3, TP53BP2,
DHX16, KRT1, FBL, CTNND1, PRDX3, EIF3D, FYN, LYPLA2, RBMX, EEF1E1, CHMP2A, SF1, PIK3CA, RPL8, PAFAH1B2, RPS28, GSN, RPL38, CCT4, UBE2N, HSPA5, TUBB4B, SRM, H2BC11, PSMA5,
MRPS23, KPNB1, STXBP3, YWHAG, LNX2, EIF3C, RPS23, DDX18, PAICS, PA2G4, CORO1B, RFC4, ZYX, HSD17B10, HBE1, ANAPC1, CBL, SPTBN1, SRGAP2, AP3B2, MYH10, QKI, TIAM1, CORO1C, BMP2K,
TUBB6, CLNS1A, KIDINS220, CAND1, LMO7, KLC1, PSMD13, KRT18, DDX3X, ESYT2, CIRBP, CACYBP, PTPN14, MYL12B, PDHB, SFPQ, ERH, TOP2A, CSNK2A1, HK2, RPL26, KLC4, NECTIN3, PDHA1, PSMB1,
MATR3, KLC3, EPHB6, RASSF8, ENO1, DGKE, RPS20, RPL36, PRP4K, LONP1, RPS14, PCM1, RPS3A, HMGB1, FBXL16, TLN1, RPS15A, SNRPB, RAP2B, HCK, EEF1A1, MAST3, PI4KA, H3-4, LATS2,
ARF5, MAP3K7, DDOST, KRT31, KARS1, ESYT1, CDK3, EIF2S3, DDX47, HNRNPA0, FARSB, SEC61B, IPO4, RALGDS, PCBP2, SMARCA4, ACLY, PRRC2C, MRPS34, PABPC1, PRPF3, HSPA1B, NUP188, SAR1A, ARHGEF1,
GP1BB, BAG2, RABEP1, CBX3, NUP210, SRP9, RBM14, PYCR1, NECTIN2, AKR1C1, HDAC4, H2BC13, CLTB, HIP1, ALDOA, USP15, HMGB2, LSM3, CYCS, PES1, RTCB, EIF2AK4, XPO1, CALM1, ADAMTSL4,
GNB1, HNRNPA1, RPLP1, ARAF, SNRNP70, PALS1, KIF5B, DIMT1, EPHA7, PTPN11, MSN, TFRC, NAA15, HNRNPC, EIF4H, AIMP2, H2AX, KSR1, RPL13A, RAB11FIP1, SLC25A6, ARPC4, H1-1, PPM1A, RPL23A,
NDUFS1, TPM3, HNRNPF, SUB1, SPIN1, PPP1CC, MRTO4, PDCD10, YBX1, LDHA, PAFAH1B3, RPA2, FUBP3, CUL5, RPS25, RPL22, COPB1, ECPAS, ARF6, CDK7, SSB, EPB41L3, PRDX6, ACOT13, SMARCA5,
OSBPL3, VCL, AHNAK, KIF2C, SRPK2, DAB2, DIAPH1, NUP155, HSPE1, EIF3A, LSM12, LGALS1, HSPB1, EEF1B2, EIF4A1, RPS19, PPID, EPN1, CLDN1, PTBP1, VPS35, ARRB2, KRT9, SF3A3, DRG1,
MCM6, DDX5, EIF4B, DNAJA3, UTRN, RPL14, RAB11FIP2, SNRPA1, FSCN1, ARF1, SNRPE, CHD4, PPP1R12A, WEE1, TBC1D4, PUF60, PDCD6, MRPL19, RPLP0, KRT2, COPE, NOP58, GALE, STIP1, RANBP1,
DHX15, LETM1, RPN1, CPNE1, KRT19, SARS1
